Compound: AZD-7624
Species: Homo sapiens
Database: Probes & Drugs

Targets (4):
- MAPK14 (mitogen-activated protein kinase 14): inhibitor; drug target
- NLRP3 (NLR family pyrin domain containing 3): cellular pActivity 5.89
- TACR2 (tachykinin receptor 2): cellular pActivity 6.62
- TACR3 (tachykinin receptor 3): cellular pActivity 7.75
